Organism: Danio rerio
Source: FishEnrichr library GO Biological Process 2018
Set type: genes annotated to a Gene Ontology biological process

Genes (10):
eif3ea pitx2 pitx3 vangl2 six6b zdhhc16a hif1al thrb her15 lamc1

Gene list: six6a
